# PCCA

Organism: Homo sapiens
Source: Harmonizome dataset Pathway Commons Protein-Protein Interactions
Set type: interacting protein
Association: protein-protein associations from low-throughput or high-throughput protein-protein interaction data
Measurement: association by data aggregation

propionyl CoA carboxylase, alpha polypeptide. The protein encoded by this gene is the alpha subunit of the heterodimeric mitochondrial enzyme Propionyl-CoA carboxylase. PCCA encodes the biotin-binding region of this enzyme. Mutations in either PCCA or PCCB (encoding the beta subunit) lead to an enzyme deficiency resulting in propionic acidemia. Multiple transcript variants encoding different isoforms have been found for this gene.[provided by RefSeq, May 2010] (NCBI Entrez Gene Database, 5095)

Genes (354):
ACACA, ACACB, ACTA2, ACTB, ACTG2, AKAP8L, ALB, ANXA2, ATF2, ATP5F1A, ATXN2L, BAG2, C1QBP, CAD, CALM1, CAPZA1, CAPZB, CCT2, CCT3, CCT4, CCT5, CCT6A, CCT7, CCT8, CDC42,
CDCA4, CDK1, CEBPB, CEBPG, CKB, CLPX, CLTC, CSE1L, DARS1, DAZAP1, DCD, DDX17, DDX21, DDX3X, DDX5, DDX6, DHX9, DNAJB1, DNAJB5, DNAJB6, DSP, DYNC2H1, E2F1, E2F4, ECH1,
EEF1A1, EEF1A1P5, EEF1B2, EIF3B, ENO1, EPRS1, FAU, FLNC, GAPDH, GCN1, GLUD1, GRPEL1, H1-10, H1-3, H1-4, H2AC12, H2AC13, H2AC14, H2AC19, H2AC20, H2AC25, H2AC4, H2AC6, H2AC7, H2AJ,
H2BC11, H2BC12, H2BC12L, H2BC13, H2BC14, H2BC15, H2BC17, H2BC18, H2BC21, H2BC26, H2BC3, H2BC5, H2BC7, H2BC9, H3-3A, H3-4, H3C15, H3C2, H4C6, HAX1, HCFC1, HCFC2, HLCS, HNRNPA0, HNRNPA1,
HNRNPA2B1, HNRNPAB, HNRNPC, HNRNPCL1, HNRNPD, HNRNPF, HNRNPH1, HNRNPH2, HNRNPK, HNRNPL, HNRNPM, HNRNPR, HNRNPU, HSP90AA1, HSP90AB1, HSPA1B, HSPA5, HSPA8, HSPA9, HSPB1, HSPD1, IARS1, IFIT1, IFIT1B, IFIT2,
IFIT3, IGF2BP1, ILF2, ILF3, IQGAP1, IQGAP2, IRS4, JUN, JUP, KHDRBS1, KPNB1, KRT1, KRT10, KRT14, KRT16, KRT2, KRT31, KRT32, KRT33B, KRT5, KRT6B, KRT78, KRT81, KRT85, KRT9,
LDHA, LDHB, LRPPRC, LSM12, MAGED1, MAP7, MATR3, MCCC1, MCCC2, MCM5, MKI67, MLF2, MOV10, MRPL12, MRPS27, MTREX, MYBBP1A, MYC, MYL6, NIPSNAP1, NIPSNAP2, NONO, NPM1, NRF1, NUCLEOLIN,
NUFIP2, NUP93, OGT, P4HA2, PABPC1, PABPC4, PARP2, PC, PCBP2, PCCB, PCMT1, PHB2, POLR2A, POTEE, POTEF, PPIA, PPP2CA, PPP2CB, PPP2R1A, PPP2R1B, PPP2R2B, PPP4C, PRDX1, PRDX3, PRDX4,
PRKN, PRPF40A, PRPF8, PRSS1, PSD4, PSMB6, PSMC2, PSMD2, PTBP1, QARS, R3HCC1, RAD50, RAN, RBL2, RBM25, RBM7, RCN1, RCN2, RECQL4, RFC3, RPL10, RPL10A, RPL11, RPL12, RPL13,
RPL13A, RPL13AP3, RPL14, RPL15, RPL17, RPL18, RPL18A, RPL19, RPL21, RPL22, RPL23, RPL23A, RPL24, RPL26, RPL26L1, RPL27, RPL27A, RPL28, RPL3, RPL30, RPL31, RPL32, RPL34, RPL35, RPL35A,
RPL36, RPL36A, RPL36AL, RPL37A, RPL4, RPL5, RPL6, RPL7, RPL7A, RPL8, RPLP0, RPLP1, RPLP2, RPS10, RPS11, RPS12, RPS13, RPS14, RPS15A, RPS16, RPS17, RPS18, RPS19, RPS2, RPS20,
RPS23, RPS24, RPS26, RPS27L, RPS3, RPS3A, RPS4X, RPS5, RPS6, RPS7, RPS8, RPS9, RPSA, RSL1D1, RUVBL1, RUVBL2, S100A7, S100A8, S100A9, SEC13, SEC16A, SERBP1, SERTAD4, SET, SF3B1,
SF3B2, SFPQ, SGO2, SIK2, SKA1, SKA2, SKA3, SLC25A6, SMC4, SNRNP200, SNRNP70, SNRPA, SNRPA1, SNRPB, SNRPB2, SNRPC, SNRPD1, SNRPD2, SNRPD3, SNRPE, SNRPF, SRP9, SRSF1, SRSF4, SRSF5,
SRSF6, SSBP1, STAU1, SUGP2, SYNCRIP, TAF1, TCP1, TIMM50, TMPO, TOE1, TRIM28, TUBA1A, TUBA1B, TUBA1C, TUBB, TUBB4B, TUFM, UBC, UBE2N, UBR5, VIM, WDR77, XPOT, XRCC5, YBX1,
YBX3, YWHAE, ZC3HAV1, ZCCHC8

Link: http://www.ncbi.nlm.nih.gov/gene/5095
